# Ep

Organism: Caenorhabditis elegans
Source: Alliance of Genome Resources curated wild-type expression

embryonic cell

Genes expressed here (37):
- B0228.7 (S-methyl-5'-thioadenosine phosphorylase): (Nematoda Life Stage, in situ reporter) PMID:7581455
- ceh-13 (Homeobox protein ceh-13): (Nematoda Life Stage, in situ reporter) PMID:11820809; (Nematoda Life Stage, immunohistochemistry) PMID:10068646; 1 more
- elt-2 (Transcription factor elt-2): (Nematoda Life Stage, in situ reporter) PMID:9659934; (Nematoda Life Stage, immunohistochemistry) PMID:9659934; 1 more
- end-1 (GATA-type domain-containing protein): (Nematoda Life Stage, RNA in situ) PMID:9353257; (Nematoda Life Stage, in situ reporter) PMID:15737937
- end-3 (GATA-type domain-containing protein): (Nematoda Life Stage, RNA in situ) PMID:15979606; (Nematoda Life Stage, in situ reporter) PMID:18587405; 1 more
- F22B7.9 (uncharacterized protein): (Nematoda Life Stage, in situ reporter) PMID:7581455
- F53H8.3 (Major facilitator superfamily (MFS) profile domain-containing protein): (Nematoda Life Stage, in situ reporter) PMID:11997343
- gid-2 (RING-Gid-type domain-containing protein): (Nematoda Life Stage, in situ reporter) PMID:15737937
- gsr-1 (Glutathione reductase, mitochondrial): (Nematoda Life Stage, in situ reporter) PMID:27117030
- hlh-28 (BHLH domain-containing protein): (Nematoda Life Stage, in situ reporter) PMID:15737937
- hlh-29 (BHLH domain-containing protein): (Nematoda Life Stage, in situ reporter) PMID:15737937; (Nematoda Life Stage, in situ reporter) PMID:15935776
- inx-3 (Innexin-3): (Nematoda Life Stage, immunohistochemistry) PMID:12679112
- lit-1 (Serine/threonine kinase NLK): (Nematoda Life Stage, in situ reporter) PMID:15066285
- med-1 (GATA-type domain-containing protein): (Nematoda Life Stage, in situ reporter) PMID:11463373
- mes-3 (Polycomb protein mes-3): (Nematoda Life Stage, immunohistochemistry) PMID:11729149
- mrck-1 (Serine/threonine-protein kinase mrck-1;non-specific serine/threonine protein kinase): (gastrulating embryo Ce, expression assay) PMID:27451898
- mrg-1 (Mortality factor related protein 1): (Nematoda Life Stage, immunohistochemistry) PMID:17215300
- nhr-2 (Nuclear hormone receptor family member nhr-2): (Nematoda Life Stage, in situ reporter) PMID:9133437; (Nematoda Life Stage, immunohistochemistry) PMID:9133437
- nit-1 (CN hydrolase domain-containing protein): (Nematoda Life Stage, in situ reporter) PMID:15581881
- pal-1 (Homeobox protein pal-1): (Nematoda Life Stage, immunohistochemistry) PMID:8861906
- plp-1 (Transcriptional activator plp-1): (Nematoda Life Stage, immunohistochemistry) PMID:19084000
- ref-1 (Regulator of fusion ref-1): (Nematoda Life Stage, in situ reporter) PMID:15935776
- scc-1 (Sister chromatid cohesion protein 1): (Nematoda Life Stage, immunohistochemistry) PMID:12808038
- sdz-1 (Skn-1 dependent zygotic transcript 1 protein): (Nematoda Life Stage, in situ reporter) PMID:15581881
- sdz-23 (EGF-like domain-containing protein): (Nematoda Life Stage, in situ reporter) PMID:16112103; (Nematoda Life Stage, in situ reporter) PMID:15737937; 1 more
- sdz-26 (SKN-1 Dependent Zygotic transcript): (Nematoda Life Stage, in situ reporter) PMID:15581881; (Nematoda Life Stage, in situ reporter) PMID:16112103
- sdz-31 (SKN-1 Dependent Zygotic transcript): (Nematoda Life Stage, in situ reporter) PMID:15737937; (Nematoda Life Stage, in situ reporter) PMID:15581881
- sdz-33 (F-box associated domain-containing protein sdz-33): (Nematoda Life Stage, in situ reporter) PMID:15581881
- sdz-36 (SKN-1 Dependent Zygotic transcript): (Nematoda Life Stage, in situ reporter) PMID:15581881
- sdz-4 (F-box domain-containing protein): (Nematoda Life Stage, in situ reporter) PMID:15581881
- sem-2 (Transcription factor sem-2): (Nematoda Life Stage, in situ reporter) PMID:15737937
- sun-1 (Sun domain-containing protein 1): (Nematoda Life Stage, immunohistochemistry) PMID:15100407
- tbx-8 (T-box transcription factor tbx-8): (Nematoda Life Stage, in situ reporter) PMID:15102704; (Nematoda Life Stage, RNA in situ) PMID:15066124
- tbx-9 (T-box transcription factor tbx-9): (Nematoda Life Stage, in situ reporter) PMID:15102704; (Nematoda Life Stage, RNA in situ) PMID:15066124
- unc-32 (V-type proton ATPase 116 kDa subunit a 1): (Nematoda Life Stage, in situ reporter) PMID:7581455
- unc-40 (Netrin receptor unc-40): (Nematoda Life Stage, in situ reporter) PMID:8861903
- wee-1.1 (Membrane-associated tyrosine- and threonine-specific cdc2-inhibitory kinase wee-1.1): (Nematoda Life Stage, in situ reporter) PMID:15737937; (Nematoda Life Stage, in situ reporter) PMID:25181289

Further genes annotated to more specific terms (1):
lin-12

Identifier: WBbt:0006612
Parent terms: is a E lineage cell; is a embryonic cell
Child terms with annotated genes: Ep nucleus (1)
